Gene set: Paclitaxel
Species: Homo sapiens
Database: Enrichr library MAGMA Drugs and Diseases
Set type: genes mapped to variants associated with a trait
Resource: https://github.com/nybell/drugsets/tree/main/DATA/GENESETS

Genes (101):
TUBA3E, TP53, KRAS, PTEN, DDIT3, TRIM5, MET, NR1I2, MAPT, NRG1, TUBB2A, TUBA4A, IL2RA, ERCC2, TUBB1, ABCB1, BCL2, RAF1, EIF4EBP1, CXCL8, FGD4, BIRC5, ERCC1, TOP2A, MMP2,
TUBB8, NFE2, GSTT1, TUBA3D, MAP4, TUBB3, PDGFRA, ABCG2, SYK, EPHA5, CYP19A1, GSTM1, TLE3, LIF, ACSS2, MAP2, ABCC10, MYB, NAT2, DSCAM, TUBB, E2F1, PIK3CA, CASP7, AFG2A,
SLCO1B1, CDKN2A, AURKA, FASN, SOD2, JAK2, TUBA1A, SMAD4, MAP3K1, PDCD4, TUBA1B, STMN1, SLCO1B3, TUBA1C, PGP, MAD1L1, EDNRB, OPRM1, BRCA1, ABCC1, FNTB, CYP1B1, ABCC3, BDNF, FOS,
CASP3, BRCA2, AR, AKT1, RRM1, GSTP1, ERBB2, NOTCH1, TUBB6, GMNN, PIK3CG, SRC, TUBB2B, ABCC2, CYP3A4, TUBB4A, CYP3A5, TLR4, EGFR, CDKN1A, SOX10, TUBB4B, TUBA3C, CDK2, ATM,
SLC29A1
